Organism: Schizosaccharomyces pombe
Source: PomBase single-locus phenotype annotations

Genes whose perturbation gives this phenotype (11):
- crb3 (rixosome complex WD repeat subunit Crb3): crb3-3 (unknown, Not assayed or wild type, Northern assay) PMID:21385875
- grc3 (polynucleotide kinase Grc3): grc3-7 (unknown, Not assayed or wild type, Northern assay) PMID:21385875
- grn1 (GTPase Grn1): grn1delta (deletion, cell growth assay) PMID:16251348
- ipi1 (rRNA processing protein Ipi1): ipi1-1 (unknown, Not assayed or wild type, Northern assay) PMID:21385875
- las1 (rixosome complex/ Las1 complex endonuclease Las1): las1-1 (unknown, Not assayed or wild type, Northern assay) PMID:21385875
- mamRNA: mamRNA-5'+3'SSmut (nucleotide_mutation, Overexpression, gel electrophoresis) PMID:40185772
- mdn1 (midasin): mdn1-ts26 (amino_acid_mutation, Not assayed or wild type, transcript expression level) PMID:27667686
- rix1 (ribosome biogenesis protein Rix1): rix1-2 (unknown, Not assayed or wild type, Northern assay) PMID:21385875
- rpa49 (DNA-directed RNA polymerase I complex subunit Rpa49): rpa49delta (deletion, transcript expression level) PMID:24021628
- snR107: snR107-ASE2mut (nucleotide_mutation, Not assayed or wild type, gel electrophoresis) PMID:40185772; snR107-kloopmut (nucleotide_mutation, Not assayed or wild type, gel electrophoresis) PMID:40185772; snR107delta (deletion, gel electrophoresis) PMID:40185772
- utp24 (rRNA endonuclease Utp24): utp24+ (wild_type, Knockdown, transcript expression level) PMID:29641590

Phenotype: increased 35S rRNA precursor level
A cell phenotype observed in the vegetative growth phase of the life cycle in which the amount of the 35S rRNA primary transcript measured in a cell is higher than normal.
Identifier: FYPO:0001135
Synonyms: increased 35S rRNA precursor level during vegetative growth; increased 35S rRNA precursor transcript level; increased 35S rRNA primary transcript level
Parent terms: is a increased rRNA precursor level
